KCNN2 (Homo sapiens): relations recorded in curated interaction databases

KCNN2 interacts with ACTN2 (IntAct/DIP/BioGRID) [PMID 19815520]; CALM1 (DIP/BioGRID/HPRD) [PMID 11323678, 19815520]; CALM2 (IntAct/DIP/BioGRID/HPRD) [PMID 11323678, 19815520]; CALM3 (DIP/BioGRID/HPRD) [PMID 11323678, 19815520]; DCAF6 (BioGRID) [PMID 36688959]; HNF4A (BIND) [PMID 14988562]; HNRNPL (BioGRID) [PMID 28611215]; MYC (BIND) [PMID 12808131]; SRPK1 (IntAct/BioGRID) [PMID 23602568]; SRPK2 (IntAct/BioGRID) [PMID 23602568].